TAF1
Homo sapiens, Harmonizome dataset Hub Proteins Protein-Protein Interactions

TAF1 RNA polymerase II, TATA box binding protein (TBP)-associated factor, 250kDa. Initiation of transcription by RNA polymerase II requires the activities of more than 70 polypeptides. The protein that coordinates these activities is the basal transcription factor TFIID, which binds to the core promoter to position the polymerase properly, serves as the scaffold for assembly of the remainder of the transcription complex, and acts as a channel for regulatory signals. TFIID is composed of the TATA-binding protein (TBP) and a group of evolutionarily conserved proteins known as TBP-associated factors or TAFs. TAFs may participate in basal transcription, serve as coactivators, function in promoter recognition or modify general transcription factors (GTFs) to facilitate complex assembly and transcription initiation. This gene encodes the largest subunit of TFIID. This subunit binds to core promoter sequences encompassing the transcription start site. It also binds to activators and other transcriptional regulators, and these interactions affect the rate of transcription initiation. This subunit contains two independent protein kinase domains at the N- and C-terminals, but also possesses acetyltransferase activity and can act as a ubiquitin-activating/conjugating enzyme. Mutations in this gene result in Dystonia 3, torsion, X-linked, a dystonia-parkinsonism disorder. Alternative splicing of this gene results in multiple transcript variants. This gene is part of a complex transcription unit (TAF1/DYT3), wherein some transcript variants share exons with TAF1 as well as additional downstream DYT3 exons. [provided by RefSeq, Oct 2013] (NCBI Entrez Gene Database, 6872)

Link: http://www.ncbi.nlm.nih.gov/gene/6872
Set type: hub protein
Association: protein-hub protein associations from aggregated protein-protein interaction data
Measurement: association by data aggregation

Genes (90):
ABCC8, ALL1, APC, APOBEC3G, ASF1A, ASF1B, BAX, BRMS1, CCNA2, CCND1, CD40LG, CDC14A, CLPB, CREB1, CSNK2A1, DCLRE1A, EDAR, EDF1, ENG, EWSR1, FOS, GFI1B, GINS4, GPER1, GRK4,
GTF2A1, GTF2B, GTF2E1, GTF2F1, H3-4, HMGB1, HSF1, IFRD1, JUN, KAT2B, LIG4, MAX, MCM3, MCM6, MDM2, MED4, MLH1, MSX1, NET1, NUP133, PAX6, PDCD11, PUM3, RANBP2, RB1,
RBL1, RBL2, RELA, RO60, RPL27A, RPL30, RPL5, RPL7A, RPLP0, RPS3, RUVBL1, RUVBL2, SIN3A, SMARCA2, SMARCC1, SPSB1, SUB1, TAF1, TAF10, TAF11, TAF12, TAF13, TAF15, TAF2, TAF3,
TAF4, TAF4B, TAF5, TAF6, TAF7, TAF7L, TAF8, TAF9, TBP, TBPL1, TEAD2, TP53, TRAF3IP2, TRIM21, UBTF
